Organism: Rattus norvegicus
Source: Rat Genome Database disease ontology annotations
Evidence codes: ISO sequence orthology

Genes annotated directly (4):
- Ggt1 (gamma-glutamyltransferase 1): ISO PMID:1680936
- Chit1 (chitinase 1): ISO PMID:19307157
- RT1-Db1 (RT1 class II, locus Db1): ISO PMID:20353806
- Slc11a1 (solute carrier family 11 member 1): ISO PMID:11791966

Shown not to apply (1):
- Il17f (interleukin 17F): no association, ISO PMID:25431761

Disease: Multibacillary Leprosy
A form of LEPROSY classified by the World Health Organization for the purpose of treatment, based on clinical manifestations and skin smear results. Patients with multibacillary leprosy have six or more lesions with or without positive skin smear results for the causative agent MYCOBACTERIUM LEPRAE. Multibacillary leprosy encompasses borderline lepromatous, midborderline, and lepromatous leprosy.
Identifier: DOID:9005723
Synonyms: Borderline Lepromatous; Midborderline Lepromatous; Multibacillary Leprosies
Parent terms: is a leprosy
